Organism: Homo sapiens
Source: Harmonizome dataset MW Enzyme Metabolite Associations
Set type: metabolite
Association: protein-metabolite associations from low-throughput or high-throughput metabolomics studies
Measurement: association by data aggregation

Genes (9):
- TBXAS1 (thromboxane A synthase 1)
- HPGDS (hematopoietic prostaglandin D synthase)
- PTGES3 (prostaglandin E synthase 3)
- PTGIS (prostaglandin I2 synthase)
- PTGS2 (prostaglandin-endoperoxide synthase 2)
- PTGDS (prostaglandin D2 synthase)
- PTGES (prostaglandin E synthase)
- PRXL2B (peroxiredoxin like 2B)
- PTGS1 (prostaglandin-endoperoxide synthase 1)

Set: PGH2
Link: https://www.kegg.jp/entry/C00427
